positive regulation of inclusion body assembly
Homo sapiens, miEAA, miRPathDB GO Biological process mature

microRNAs (1):
- hsa-miR-4254
